Organism: Homo sapiens
Source: miEAA, NPInter mature

microRNAs (7):
hsa-miR-485-3p, hsa-miR-644a, hsa-miR-1299, hsa-miR-147a, hsa-miR-2115-3p, hsa-miR-4269, hsa-miR-3175

microRNA set: CX3CR1
